Phenotype: larval dorsal multidendritic neuron
Species: Drosophila melanogaster
Database: FlyBase phenotype annotations (phenotypic class, or the anatomical structure affected)
Description: Larval multidendritic neuron of the dorsal sensory cluster. It is a proprioceptor neuron (Heckscher et al., 2015).
Identifier: FBbt:00002024
Parent terms: is a larval intersegmental nerve sensory neuron; is a larval multidendritic neuron; is a proprioceptive sensory neuron
Child terms with annotated genes: larval dorsal multidendritic neuron ddaA (5); larval dorsal multidendritic neuron ddaB (2); larval dorsal multidendritic neuron ddaC (62); larval dorsal multidendritic neuron ddaD (12); larval dorsal multidendritic neuron ddaE (30); larval dorsal multidendritic neuron ddaF (8); abdominal dorsal multidendritic neuron (19); dorsal bipolar neuron dbp (4)

Genes whose perturbation gives this phenotype (5):
- amos (absent MD neurons and olfactory sensilla): amos<Tft-RM11> PMID:12702684
- numb (numb): numb<1> PMID:11973271
- shrb (shrub): shrb<4> (embryonic stage 17) PMID:16713958; shrb<4> (embryonic stage 16) PMID:16713958
- spdo (sanpodo): spdo<C55> (ectopic) PMID:11973271
- stan (starry night): stan<E59> PMID:12074553; stan<E59> (somatic clone) PMID:12074553; stan<72> (somatic clone) PMID:12074553

Further genes annotated to more specific terms (76):
- ab (abrupt)
- Abl (Abl tyrosine kinase)
- Adf1 (Adh transcription factor 1)
- Alg10 (ALG10 alpha-1,2-glucosyltransferase)
- AP-1-2beta (Adaptor Protein complex 1/2, beta subunit)
- AP-2alpha (Adaptor Protein complex 2, alpha subunit)
- AP-2mu (Adaptor Protein complex 2, mu subunit)
- Atg5 (Autophagy-related 5)
- Atg8a (Autophagy-related 8a)
- atl (atlastin)
- chb (chromosome bows)
- cnn (centrosomin)
- ct (cut)
- Cul1 (Cullin 1)
- cv-c (crossveinless c)
- Dark (Death-associated APAF1-related killer)
- Dcr-1 (Dicer-1)
- Dlic (Dynein light intermediate chain)
- Dronc (Death regulator Nedd2-like caspase)
- drpr (draper)
- Dscam1 (Down syndrome cell adhesion molecule 1)
- eff (effete)
- ena (enabled)
- esn (espinas)
- Fmr1 (Fragile X messenger ribonucleoprotein 1)
- gammaTub23C (gamma-Tubulin at 23C)
- heca (headcase)
- hiw (highwire)
- hpo (hippo)
- Imp (IGF-II mRNA-binding protein)
- Iswi (Imitation SWI)
- Jra (Jun-related antigen)
- kn (knot)
- lola (longitudinals lacking)
- Mical (Molecule interacting with CasL)
- mir-124 (mir-124 stem loop)
- mir-9a (mir-9a stem loop)
- N (Notch)
- Nab2 (Nuclear polyadenosine RNA-binding 2)
- Nak (Numb-associated kinase)
- Nmnat (Nicotinamide mononucleotide adenylyltransferase)
- Nrg (Neuroglian)
- path (pathetic)
- Patronin (patronin)
- pnr (pannier)
- prd1 (pruning defect 1)
- prel (preli-like)
- Pten (Phosphatase and tensin homolog)
- Rab1 (Rab1)
- Rab5 (Rab5)
- Rac1 (Rac1)
- rictor (rapamycin-insensitive companion of Tor)
- RluA-1 (RluA pseudouridine synthase 1)
- robo1 (roundabout 1)
- RtcB (RtcB RNA ligase)
- Sar1 (Secretion-associated Ras-related 1)
- Sec71 (Secretory 71)
- sens (senseless)
- Sin1 (SAPK-interacting protein 1)
- slmb (supernumerary limbs)
- sna (snail)
- Sod1 (Superoxide dismutase 1)
- Sox14 (Sox box protein 14)
- spas (spastin)
- Syx7 (Syntaxin 7)
- TBPH (TAR DNA-binding protein-43 homolog)
- ttk (tramtrack)
- Ube3a (Ubiquitin protein ligase E3A)
- unc-104 (uncoordinated-104)
- usp (ultraspiracle)
- Vps28 (Vacuolar protein sorting 28)
- wor (worniu)
- wts (warts)
- xit (xiantuan)
- Yif1 (Yip1-interacting factor 1)
- Yip1d1 (Yip1 domain-containing 1)
